Organism: Mus musculus
Source: CellMarker 2.0
Tissue: Embryo
Condition: normal

Marker genes (1):
- Plp1 (proteolipid protein (myelin) 1): experiment (PMID 32857879)

Cell type: Trigeminal Schwann cell, Embryo
Papers: Insights into olfactory ensheathing cell development from a laser-microdissection and transcriptome-profiling approach. Glia 2020 (PMID 32857879)
